combined oxidative phosphorylation deficiency 28
Xenopus tropicalis, Alliance of Genome Resources disease annotations

A combined oxidative phosphorylation deficiency that has material basis in homozygous or compound heterozygous mutation in the SLC25A26 gene on chromosome 3p14.1.

Identifier: DOID:0111470
Synonyms: COXPD28; neonatal severe cardiopulmonary failure due to mitochondrial methylation defect
Parent terms: is a autosomal recessive disease; is a combined oxidative phosphorylation deficiency
Evidence codes: IEA electronic annotation

Associated genes (1):
- slc25a26 (solute carrier family 25 (S-adenosylmethionine carrier), member 26): implicated via orthology, IEA based on CG4743 (Dme), SLC25A26 (Hsa)
